Organism: Canis lupus familiaris
Source: Gene Ontology annotations
Aspect: biological process
Evidence codes: IEA electronic annotation

Genes annotated directly: involved in, IEA (5):
PRKCI, IL1B, IL6, TNF, PRKCH

GO term: positive regulation of glial cell proliferation
Any process that activates or increases the rate or extent of glial cell proliferation.
Identifier: GO:0060252
Parent terms: is a positive regulation of cell population proliferation; is a positive regulation of gliogenesis; is a regulation of glial cell proliferation
Regulates: positively regulates glial cell proliferation
